ZFR
Homo sapiens, miEAA, NPInter mature

microRNAs (151):
hsa-miR-105-3p, hsa-miR-1183, hsa-miR-1184, hsa-miR-1205, hsa-miR-1207-3p, hsa-miR-1208, hsa-miR-1228-3p, hsa-miR-1244, hsa-miR-1246, hsa-miR-126-3p, hsa-miR-1264, hsa-miR-1267, hsa-miR-128-3p, hsa-miR-1285-3p, hsa-miR-129-2-3p, hsa-miR-1323, hsa-miR-138-2-3p, hsa-miR-142-3p, hsa-miR-144-3p, hsa-miR-146a-3p, hsa-miR-146b-3p, hsa-miR-148b-3p, hsa-miR-153-3p, hsa-miR-17-3p, hsa-miR-181a-2-3p,
hsa-miR-181a-3p, hsa-miR-181b-5p, hsa-miR-181c-3p, hsa-miR-181d-5p, hsa-miR-183-3p, hsa-miR-198, hsa-miR-19a-3p, hsa-miR-19b-1-5p, hsa-miR-200b-3p, hsa-miR-200c-3p, hsa-miR-205-3p, hsa-miR-208a-3p, hsa-miR-208b-3p, hsa-miR-20a-3p, hsa-miR-20b-3p, hsa-miR-2113, hsa-miR-214-3p, hsa-miR-223-3p, hsa-miR-224-3p, hsa-miR-2276-3p, hsa-miR-29a-3p, hsa-miR-29b-2-5p, hsa-miR-300, hsa-miR-302c-3p, hsa-miR-3065-3p,
hsa-miR-3074-3p, hsa-miR-31-3p, hsa-miR-3119, hsa-miR-3120-3p, hsa-miR-3140-3p, hsa-miR-3143, hsa-miR-3146, hsa-miR-3148, hsa-miR-3153, hsa-miR-3156-5p, hsa-miR-3163, hsa-miR-3167, hsa-miR-3171, hsa-miR-3188, hsa-miR-323b-3p, hsa-miR-329-3p, hsa-miR-330-3p, hsa-miR-335-3p, hsa-miR-338-3p, hsa-miR-342-3p, hsa-miR-34c-3p, hsa-miR-367-3p, hsa-miR-369-3p, hsa-miR-373-3p, hsa-miR-374a-3p,
hsa-miR-374b-3p, hsa-miR-376a-5p, hsa-miR-376c-3p, hsa-miR-379-3p, hsa-miR-380-3p, hsa-miR-381-3p, hsa-miR-409-3p, hsa-miR-411-3p, hsa-miR-412-3p, hsa-miR-421, hsa-miR-4252, hsa-miR-4257, hsa-miR-4262, hsa-miR-4263, hsa-miR-4271, hsa-miR-4275, hsa-miR-4276, hsa-miR-4277, hsa-miR-4278, hsa-miR-4280, hsa-miR-429, hsa-miR-4303, hsa-miR-450b-3p, hsa-miR-452-3p, hsa-miR-485-3p,
hsa-miR-491-3p, hsa-miR-494-3p, hsa-miR-499a-3p, hsa-miR-500a-3p, hsa-miR-501-3p, hsa-miR-502-3p, hsa-miR-505-3p, hsa-miR-512-3p, hsa-miR-513a-3p, hsa-miR-520f-3p, hsa-miR-543, hsa-miR-545-3p, hsa-miR-548a-3p, hsa-miR-548c-3p, hsa-miR-548d-3p, hsa-miR-548e-3p, hsa-miR-548f-3p, hsa-miR-548g-3p, hsa-miR-548n, hsa-miR-548o-3p, hsa-miR-548p, hsa-miR-549a-3p, hsa-miR-576-3p, hsa-miR-579-3p, hsa-miR-581,
hsa-miR-582-3p, hsa-miR-586, hsa-miR-588, hsa-miR-589-3p, hsa-miR-590-3p, hsa-miR-591, hsa-miR-592, hsa-miR-599, hsa-miR-603, hsa-miR-606, hsa-miR-607, hsa-miR-616-3p, hsa-miR-618, hsa-miR-625-3p, hsa-miR-641, hsa-miR-655-3p, hsa-miR-656-3p, hsa-miR-664a-3p, hsa-miR-7-1-3p, hsa-miR-744-3p, hsa-miR-758-3p, hsa-miR-761, hsa-miR-876-3p, hsa-miR-885-3p, hsa-miR-889-3p,
hsa-miR-944
